Organism: Homo sapiens
Source: Enrichr library Virus-Host PPI P-HIPSTer 2020
Set type: human proteins that interact, or are predicted to interact, with a virus or viral protein
Resource: http://phipster.org/

Genes (18):
ATM, BRCA1, GRB2, MSN, PFAS, SFN, SQSTM1, SRC, STAT1, STAT3, UBD, VHL, YWHAB, YWHAE, YWHAG, YWHAH, YWHAQ, YWHAZ

Gene list: Cyclovirus TN25 capsid protein (gene: cap)
